GO term: cerebellum development
Species: Homo sapiens
Database: Gene Ontology annotations
Description: The process whose specific outcome is the progression of the cerebellum over time, from its formation to the mature structure. The cerebellum is the portion of the brain in the back of the head between the cerebrum and the pons. In mice, the cerebellum controls balance for walking and standing, modulates the force and range of movement and is involved in the learning of motor skills.
Identifier: GO:0021549
Parent terms: is a animal gross anatomical part developmental process; part of metencephalon development
Child terms with annotated genes: cerebellum morphogenesis (22); cerebellum maturation (1); cerebellar cortex development (31); cerebellum vasculature morphogenesis (1)
Aspect: biological process
Evidence codes: IEA electronic annotation; IMP mutant phenotype; ISS sequence or structural similarity

Genes annotated directly (8):
- TTBK2 (tau tubulin kinase 2): involved in, IEA; ISS PMID:26323690
- SDF4 (stromal cell derived factor 4): involved in, ISS PMID:18355758
- SCN5A (sodium voltage-gated channel alpha subunit 5): involved in, ISS
- MYO16 (myosin XVI): involved in, ISS PMID:11588169
- NLGN4X (neuroligin 4 X-linked): involved in, ISS PMID:18227507
- PTF1A (pancreas associated transcription factor 1a): involved in, IMP PMID:15543146; IEA
- GPR161 (G protein-coupled receptor 161): involved in, ISS
- LHX1 (LIM homeobox 1): involved in, ISS

Genes annotated directly: involved in, IEA (21):
- ABAT (4-aminobutyrate aminotransferase)
- ATIC (5-aminoimidazole-4-carboxamide ribonucleotide formyltransferase/IMP cyclohydrolase)
- CD3E (CD3 epsilon subunit of T-cell receptor complex)
- CEND1 (cell cycle exit and neuronal differentiation 1)
- EN1 (engrailed homeobox 1)
- GART (phosphoribosylglycinamide formyltransferase, phosphoribosylglycinamide synthetase, phosphoribosylaminoimidazole synthetase)
- HAP1 (huntingtin associated protein 1)
- HNRNPD (heterogeneous nuclear ribonucleoprotein D)
- KCNC1 (potassium voltage-gated channel subfamily C member 1)
- LPAR1 (lysophosphatidic acid receptor 1)
- MT-CO1 (mitochondrially encoded cytochrome c oxidase I)
- MT-ND4 (mitochondrially encoded NADH dehydrogenase 4)
- NCOA1 (nuclear receptor coactivator 1)
- NCOR2 (nuclear receptor corepressor 2)
- NCSTN (nicastrin)
- PAK1 (p21 (RAC1) activated kinase 1)
- PSEN1 (presenilin 1)
- PTBP2 (polypyrimidine tract binding protein 2)
- SEMA4C (semaphorin 4C)
- SSTR1 (somatostatin receptor 1)
- WNT1 (Wnt family member 1)

Genes annotated directly: involved in, ISS; IEA (4):
- FAIM2 (Fas apoptotic inhibitory molecule 2)
- FOXC1 (forkhead box C1)
- NEUROD1 (neuronal differentiation 1)
- PDSS2 (decaprenyl diphosphate synthase subunit 2)

Further genes annotated to more specific terms (28):
- AGTPBP1 (ATP/GTP binding carboxypeptidase 1)
- ATP7A (ATPase copper transporting alpha)
- CBLN1 (cerebellin 1 precursor)
- CLP1 (cleavage factor polyribonucleotide kinase subunit 1)
- COQ8B (coenzyme Q8B)
- DLL1 (delta like canonical Notch ligand 1)
- FOXP2 (forkhead box P2)
- FZD4 (frizzled class receptor 4)
- GLI2 (GLI family zinc finger 2)
- GRID2 (glutamate ionotropic receptor delta type subunit 2)
- HSPA5 (heat shock protein family A (Hsp70) member 5)
- KIF14 (kinesin family member 14)
- KNDC1 (kinase non-catalytic C-lobe domain containing 1)
- MDK (midkine)
- NAV2 (neuron navigator 2)
- NEUROD2 (neuronal differentiation 2)
- NRXN1 (neurexin 1)
- OGDH (oxoglutarate dehydrogenase)
- OPHN1 (oligophrenin 1)
- PROX1 (prospero homeobox 1)
- SEZ6 (seizure related 6 homolog)
- SEZ6L (seizure related 6 homolog like)
- SEZ6L2 (seizure related 6 homolog like 2)
- TRNP1 (TMF1 regulated nuclear protein 1)
- TUBA1A (tubulin alpha 1a)
- UQCRQ (ubiquinol-cytochrome c reductase complex III subunit VII)
- WHRN (whirlin)
- ZNF365 (zinc finger protein 365)
